KEA 2015
Organism: Homo sapiens
Source: Enrichr
Each entry lists substrates of a kinase.

OBSCN: MYH2, TTN
PHKG2: MAPT, PHKG1, PYGB, PYGM, PHKA1
MAPK6: MAPK6
TAOK3: TAOK3, ERN1
EIF2AK3: EIF2AK3, EIF2A, EIF2S1
STRADB: STK11
CAMK1D: EP300, CAMK1, ACACA
TGFBR1: EEF1A1, SMAD2, SMAD1, ENG, TP63
BCKDK: BCKDHB, BCKDHA, BCKDK
YES1: YES1, DPYSL2, CDKN1B, PRKCD, CDK4, CD46, CBL
ROS1: ROS1
RPS6KA4: RELA, RPS6KA4, CREB1, ATF1, HMGN1
TSSK3: TSSK3
TTK: CDS1, HSPA9, BLM, BUB1B, CHEK2, CDCA8, ABL1, TTK
PTK2B: PXN, NOS3, TGFB1I1, ASAP1, NPHP1, PTK2B, SNCA, PTK2
PDK2: PDHA2, PDHA1, SGK1
HIPK1: PAGE4
SRPK1: RBM4, SRSF1, RBM8A, SRPK1
CDK12: POLR2A, CDK12
TSSK2: TSKS
FRK: PTEN, FRK
TYRO3: SRC, TYRO3, PLCG1, FYN, RANBP9
PIK3CA: CEACAM1, PIK3R1, RPS6KB1, TPM1
CASK: NRXN1, CASK
DMPK: PPP1R12A, PPP1R12B, SRF, RAC1
MYLK4: MYL9
PKDCC: PKDCC
NEK1: VDAC1, NDC80
PAK4: PXN, ITGB5, CTNNB1, ARHGEF2, PAK4, MYL12B, RAN
DDR2: DDR2, SRC, COL11A2
ZAK: H3C1, MAP3K20, CHEK2
MAST2: SLC9A3, CDHR2
TNIK: TCF7L2, TNIK
MAP2K4: MAP2K4, MAPK12, RXRA, MAPK9, MAPK10, MAPK8, MAPK14
NEK2: PPP1CC, CEP250, NEK2, CNTROB, SGO1, TRIOBP, NDC80
EPHA8: EPHA8
SMG1: UPF1, TP53
MAP4K1: CARD11, MAP4K1, MAP3K11, LCP2
LIMK1: LIMK1, CFL2, DSTN, CFL1
TRIM28: ZNF689, YWHAZ
